Organism: Bos taurus
Source: Gene Ontology annotations
Aspect: biological process
Evidence codes: IEA electronic annotation

Genes annotated directly (1):
- PRKD2 (protein kinase D2): involved in, IEA

Further genes annotated to more specific terms (13):
ARG2, BBC3, BMP4, CCL5, CD274, FADD, IDO1, PIP, PRELID1, PTCRA, RIPK3, ST3GAL1, ZC3H8

GO term: regulation of T cell apoptotic process
Any process that modulates the occurrence or rate of T cell death by apoptotic process.
Identifier: GO:0070232
Synonyms: regulation of programmed cell death of T cells by apoptosis; regulation of T lymphocyte apoptosis; regulation of T-cell apoptosis; regulation of T-lymphocyte apoptosis
Parent terms: is a regulation of lymphocyte apoptotic process
Regulates: regulates T cell apoptotic process
Child terms with annotated genes: negative regulation of T cell apoptotic process (7); positive regulation of T cell apoptotic process (6); regulation of activation-induced cell death of T cells (2); regulation of thymocyte apoptotic process (4); regulation of activated CD8-positive, alpha-beta T cell apoptotic process (3)
